Organism: Homo sapiens
Source: RegNetwork

Targets (5):
- HDAC1 (histone deacetylase 1)
- TERF1 (telomeric repeat binding factor 1)
- CTNNB1 (catenin beta 1)
- HDAC2 (histone deacetylase 2)
- UBE2I (ubiquitin conjugating enzyme E2 I)

Regulator: SALL1 (spalt like transcription factor 1)
